Compounds and their targets, Probes & Drugs
Organism: Homo sapiens

HIV-1 Nef-IN-1: CYP1A2 (biochemical pActivity 5.7); LEF (biochemical pActivity 6.0)
PD186983: CYP1A2 (biochemical pActivity 5.76); GSK3B (biochemical pActivity 7.85)
ICX5608886: CYP1A2 (biochemical pActivity 5.8); CYP3A4 (biochemical pActivity 4.5); LEF (biochemical pActivity 4.9)
PD182674: CYP1A2 (biochemical pActivity 5.81); CYP11B1 (cellular pActivity 6.09); CYP11B2 (cellular pActivity 8.36)
VU2957: CYP1A2 (biochemical pActivity 5.82); CYP2C19 (biochemical pActivity 4.9); GRM4 (allosteric modulator; biochemical pActivity 7.19; cellular pActivity 7.19)
HTL14242: CYP1A2 (biochemical pActivity 5.9); GRM5 (modulator; biochemical pActivity 9.27; cellular pActivity 9.22)
WAY-601310: CYP1A2 (biochemical pActivity 5.9); PARP1 (biochemical pActivity 6.52)
WAY-270318: CYP1A2 (biochemical pActivity 6.0); CYP2C19 (biochemical pActivity 5.1)
PD227665: CYP1A2 (biochemical pActivity 6.0); IMPA1 (biochemical pActivity 5.25); CYP2C9 (biochemical pActivity 4.85)
H956095: CYP1A2 (biochemical pActivity 6.11)
GNE-0877: CYP1A2 (biochemical pActivity 6.16); TTK (biochemical pActivity 6.82); LRRK2 (inhibitor; biochemical pActivity 9.15; cellular pActivity 8.52)
PD180415: CYP1A2 (biochemical pActivity 6.17); GRM5 (biochemical pActivity 9.19; cellular pActivity 8.62)
AS1269574: CYP1A2 (biochemical pActivity 6.18); GPR119 (agonist; biochemical pActivity 5.6; cellular pActivity 5.6)
PD183011: CYP1A2 (biochemical pActivity 6.19); CYP11B1 (cellular pActivity 6.24); CYP11B2 (cellular pActivity 8.51)
PD183009: CYP1A2 (biochemical pActivity 6.22); CYP11B1 (cellular pActivity 5.31); CYP11B2 (cellular pActivity 7.36)
ETHOXYRESORUFIN: CYP1A2 (biochemical pActivity 6.3); APP (biochemical pActivity 6.58)
BU-239: CYP1A2 (biochemical pActivity 6.4)
PD189460: CYP1A2 (biochemical pActivity 6.5); SCN8A (biochemical pActivity 5.99; cellular pActivity 5.99)
PD181980: CYP1A2 (biochemical pActivity 6.54); CYP1A1 (biochemical pActivity 5.96); CYP1B1 (biochemical pActivity 6.34)
PD218346: CYP1A2 (biochemical pActivity 6.64)
PD232628: CYP1A2 (biochemical pActivity 7.1); NS1 (biochemical pActivity 4.7); CYP2C19 (biochemical pActivity 5.2)
PD218170: CYP1A2 (biochemical pActivity 7.24)
PD128622: CYP1A2 (biochemical pActivity 7.43); CYP1A1 (biochemical pActivity 7.94; cellular pActivity 7.92); CYP1B1 (biochemical pActivity 10.37; cellular pActivity 10.37)
PD231433: CYP1A2 (biochemical pActivity 7.5); CYP2C9 (biochemical pActivity 5.65)
PD216740: CYP1A2 (biochemical pActivity 7.68)
PROTAC CYP1B1 degrader-1: CYP1A2 (cellular pActivity 5.01); CYP1B1 (cellular pActivity 7.58)
Angoline: CYP1A2 (cellular pActivity 5.04); CYP1A1 (cellular pActivity 5.5); CYP1B1 (cellular pActivity 5.11)
PD142144: CYP1A2 (cellular pActivity 5.04); CYP1B1 (cellular pActivity 7.0)
PD142143: CYP1A2 (cellular pActivity 5.07); CYP1B1 (cellular pActivity 7.18)
PD142141: CYP1A2 (cellular pActivity 5.13); CYP1B1 (cellular pActivity 7.1)
Pongamol: CYP1A2 (cellular pActivity 5.46); CYP1A1 (cellular pActivity 5.68); CYP1B1 (cellular pActivity 5.22)
PD144014: CYP1A2 (inhibitor; biochemical pActivity 7.85)
Demethyleneberberine: CYP1B1 (biochemical pActivity 5.0); RAC1 (biochemical pActivity 4.36)
Thalifendine: CYP1B1 (biochemical pActivity 5.39)
PD083165: CYP1B1 (biochemical pActivity 6.47); CYP1A2 (biochemical pActivity 6.1); CYP1A1 (biochemical pActivity 7.81)
PD148009: CYP1B1 (biochemical pActivity 6.55)
PD218883: CYP1B1 (biochemical pActivity 7.02)
PINOSYLVIN: CYP1B1 (biochemical pActivity 7.13)
PD148010: CYP1B1 (biochemical pActivity 7.58); CYP1A1 (biochemical pActivity 6.56); MAOB (cellular pActivity 7.84)
PD011901: CYP1B1 (biochemical pActivity 7.72)
